# GOBP_NEGATIVE_REGULATION_OF_OXIDATIVE_STRESS_INDUCED_INTRINSIC_APOPTOTIC_SIGNALING_PATHWAY

Organism: Mus musculus
Source: MSigDB 2026.2.Mm, GO biological process

negative regulation of oxidative stress-induced intrinsic apoptotic signaling pathway

Members (31):
Akt1, Atf4, Bag5, Car3, Cpe, Ctnnb1, Fbxo7, Fgf2, Fyn, Fzd1, Gata4, Gpx1, Hif1a, Hspb1, Hsph1, Il10, Mapk7, Nfe2l2, Nme5, Nol3, Nono, Park7, Pink1, Ppia, Prkn,
Pycr1, Rack1, Sirt1, Sod2, Trap1, Wnt1

Exact source: GO:1902176
